# ATF2 (activating transcription factor 2)

Organism: Homo sapiens
Source: ChIP-Atlas target genes
Method: ChIP-seq peaks within 1 kb of the transcription start site, averaged over public experiments; at most 1,000 genes are listed

Genes ranked by mean peak score (1000):
TRMO, RBM42, TTC1, RPS29, CYCS, STX12, CHMP3, ENSA, ATP5MC1, ZC3H4, RAB11B, CNTROB, SULT2B1, MYL6, BRD2, TIPRL, TNFAIP1, IFT20, ARIH1, H4C5, CNDP2, RFX1, HAUS5, HES4, RAB30,
PUM3, APTX, H2AC16, ING4, ESYT1, SREBF2, CIC, H4C8, WHR1, DXO, GLYCTK, RPL24, RPP14, HTD2, IFT57, MAGOHB, ZFYVE27, ARG2, PRC1, NF1, ANAPC10, ABCE1, DDX10, NUDT18, PAK1,
RAB5IF, ZNF547, TRAPPC2B, KATNIP, GTF3C1, ZNF335, SCYL3, LARS1, UBE2H, H2BC12, H2AC12, PRRC2A, CDC5L, ADNP2, PSMD3, MXD1, NUP42, POLR1H, MAPKAPK5, TM9SF4, JUN, ZNF593, C1orf232, PARP2, KICS2,
H3C2, AP2B1, ZNF687, H4C2, RNF44, TSPAN31, ZGRF1, LARP7, ZBTB37, CAMK2D, C1orf74, CCNI, IBA57, TMEM259, LTN1, ATG5, AHCYL1, YTHDC2, AOPEP, CREB3L2, ZNF460, CDC42, CDC25C, UBAP1, SCYL2,
DEPDC4, METTL1, EEF1AKMT3, FAM53C, BDP1, ACTR1B, OCIAD1, CLCN3, GARIN5A, EMC10, EXOSC9, TFCP2, ZNG1E, CD2BP2, DDX21, SIRT4, CMSS1, B3GAT3, KMT2E, UBE4A, ZNG1C, CDADC1, HPS5, GTF2H1, BSDC1,
RAD23A, LRRC23, UMPS, CCNB1IP1, ZNG1F, VPS37B, ZNF543, THADA, PPM1A, ACAD9, ATP9B, C11orf65, TRIP6, HECA, TTC16, PTRH1, ZNG1B, ID1, DNAJC27, LAP3, TRNT1, TSTD2, NCBP1, TBC1D25, ZZEF1,
CYB5D2, NDC80, METTL4, ELP1, ABITRAM, CSTF3, CKS2, C12orf43, SEC23B, EIF1, SNX5, MGME1, CRELD1, CENPW, TRMT5, SLC38A6, OXSR1, ZNF576, IRGQ, MTHFSD, UBQLN1, PEF1, BIRC2, USP9X, COLGALT1,
SDCBP2, KATNB1, GPSM3, VASP, ALS2, PAF1, GON4L, DUSP10, MAP3K13, LUC7L2, PPIL2, RFC3, ZSCAN5A, NOAZFP, NOC4L, DDX51, POT1, TXNL1, ZCCHC17, SNRNP40, TMEM9, NARS2, BTG3, ZNF184, AMN1,
MRTFA, KLC1, SYT11, MMGT1, ZNF165, FAM76B, CEP57, CDIP1, STXBP3, FMC1-LUC7L2, FMC1, PGAP2, PABIR3, PNN, LOXL3, DOK1, CMTR1, MOSPD3, PHF8, ELP5, CTDNEP1, YWHAH, PRCD, PSTK, RCAN1,
ATF3, LRRC8A, KYAT1, RNPS1, CIMAP1C, FAM177A1, UGGT2, ESYT2, NME1-NME2, NME1, TAF11, SHISA5, OPA3, CCL4L2, ZNF426, CCL4, PPA1, HNRNPH2, NELFA, XRN2, DDX19A, PDAP1, BUD31, LETM2, NAT10,
TBCCD1, LRRC57, HAUS2, SLC25A37, CCNL1, WARS2, PDE4A, H3C15, H3C14, DHX36, EIF3H, XPNPEP3, ST13, PPP2R5B, MBIP, DNAJB11, TEAD1, OSGEPL1, BEST1, CCDC124, RNF139, ZBTB5, ZNF548, CENPN, ELOVL5,
FOSB, ACOX3, CENPE, NRBF2, PPM1D, FRAT1, SENP2, LDAH, ACBD4, ZNG1A, ZNF182, SPACA5, RASSF1, SPATA24, UFSP2, LUZP1, RBKS, BABAM2, PCBP1, TRMT10A, MTTP, ZNF121, PLD3, STK38L, IER5,
MYL5, ATP5ME, PLCD3, PCNP, RPL9, LIAS, MTURN, ITFG2, ZBTB11, ZBTB21, DUS2, DDX28, SPAG9, XRCC2, UBC, C19orf47, VAMP7, JOSD2, DENND5A, MVK, JUND, SPRED2, PRR3, RAPGEF6, BRAF,
EFCAB14, IGF1, KIF15, KIAA1143, TMEM198, CHPF, TMEM128, FAM174A, CELSR3, BTG1, NOLC1, MLF2, ANKS1A, YME1L1, FBXO34, ERLIN2, SLC25A36, POP5, IRF2BPL, NUP133, H2BC15, H2AC15, JOSD1, BCAS2, RNF7,
ZNF266, CCDC86, RBP5, CLSTN3, PLK4, PLEKHH3, DCTN2, GCC1, GUK1, BACC1, RFC1, MCM10, SF1, HSPH1, JPT1, USP36, DDX42, CCDC47, PPP1R2, LAPTM4B, SLC35F5, PACRGL, PIK3R3, CLEC4M, CHMP1B,
ZNF561, DNAI3, NSUN4, RND2, USP48, EPB41, RPRD1A, FLRT3, PINX1, WDR4, S100A13, CHTOP, RAB1A, ZNF555, AP5S1, S100A8, PDE7A, ZDHHC7, CCDC169-SOHLH2, CCDC169, FAAP20, STEEP1, H2BC14, H2AC14, RPLP2,
PLEKHG1, ZNF410, SLC30A9, SEC23A, NBR1, TCF3, OGDH, ZNF562, CREBZF, KLHL12, COX18, EBF1, SKIC2, NELFE, DUSP1, NUP214, DTD2, HSP90AB1, ING3, BAZ2B, ZNF317, IL32, CDC37, RP9, RAB6A,
CHCHD2, SREBF1, ZFP36L1, FKBP15, HOMER1, MRPL54, APBA3, GOLPH3, TMEM187, HCFC1, H2AZ2, SLC31A1, LZTS3, IMPDH2, TMF1, SWI5, PNPLA4, GOLGA2, TAF10, PPP2CA, MAFF, MRPL1, HBP1, FEM1A, MLF1,
KLF6, MRPL55, GPR137C, ELL2, NCAPH2, LMF2, MRPL4, UBN1, GLYR1, YTHDC1, RPS11, ZBTB38, DENND4B, N4BP1, TP53INP2, GZF1, ST7, TRIM28, RALGAPA1, GPR3, PDRG1, HIPK1, MOCS3, DPM1, CARNMT1,
CWC25, NFX1, CHAF1A, TMEM183A, JMJD1C, DHDDS, MED18, STX4, CTXN2, TTK, OSM, THOC1, GRK6, CALM2, IGSF8, CACYBP, ZNF143, MYEF2, CD2AP, CALCR, ZNF76, KLK8, CDIPT, WFDC3, DNTTIP1,
CREM, MRM3, GLOD4, SLC39A1, PPFIA3, C19orf73, METTL15, KIF18A, SPAG4, KMT5C, ADAR, CRNDE, SLC33A1, H4C15, H4C14, SCG2, SAP30BP, RECQL5, DIAPH3, MRPS15, REEP3, ZNF195, IQGAP3, SCAF1, ADK,
MPZL3, MSL2, GTF2IRD2B, NPAS4, TRMT44, EEF2, DUSP8, UBE2S, IFRD1, IQGAP2, TAF4B, PBK, ZNF839, MAGOH, GAPVD1, ISL2, YIF1A, ADAT1, UTP23, CREB5, EMC8, COX4I1, COQ2, SPIRE1, RAD18,
UBN2, SH3BGR, INTS7, DTL, PPP1R15A, SEC61A1, E4F1, WDR74, CGA, CGB2, ZFAND6, RABGAP1L, SIVA1, LOC730098, ISCU, MTRF1L, SLC7A11, NDUFB2, ZNF25, RPL23, TBC1D32, KNL1, KBTBD3, AASDHPPT, SLC35B1,
TMCC2, ZNF77, SIAH1, ZNF438, WRAP53, MRPS31, C11orf24, CBR4, SYNGR3, ARL17B, ARL17A, DCP1A, IZUMO1, FAHD2A, SARAF, RPL3, SNAPC5, ZC2HC1B, PPARGC1A, FBXL20, ZFPL1, CDCA5, SOX6, ETFDH, C4orf46,
HPS4, SEZ6L2, ASPHD1, GINS4, NFYC, APOC1, MTRNR2L2, NINJ1, BTBD8, NEDD1, MTRNR2L8, XKR6, SYN3, ABLIM1, DAAM1, SYNGR1, DUS3L, CCDC59, ZNF483, INPP5A, ASCC1, ANAPC16, PACRG, SMIM29, TUFM,
SH2B1, BLK, UTP11, BRD10, MRPS30, RBM18, MRRF, LTV1, ZNF250, SIDT2, C9orf72, KLF11, P4HB, DLD, EXO1, FAM168A, RARB, IGF2R, PRKN, TRA2A, COQ7, NBEAL1, ZNF200, NOP9, DHRS1,
PFAS, POLR2J3, ZNF34, CSNK1D, FAM220A, DHX40, TOR1AIP1, BLOC1S6, MAP2K7, MDN1, FBXO48, APLF, TMTC4, PHF12, CCDC28A, ZBTB10, ARNT, OXNAD1, DPH3, SUCO, CBX5, ZNF529, CCDC61, HNRNPA1, MRPL45,
KLHL15, MYH10, ATG7, LOC390877, GTF2F1, ADGRG3, ARMC5, SRPRA, VPS45, UBR4, RBM23, SMIM20, PRRT3, MAP3K7, TRA2B, ADCY5, LOC101928764, NUP153, ZC3H3, DGCR8, APPBP2, STAT3, CGB1, HLA-DQA1, SPATA2,
GPBP1, TP53RK, RNMT, MIMS1, BRCA1, ITPRIP, ATP6V0A1, BSN, CASC3, PURB, XRCC6, DESI1, GTPBP2, PIK3R1, HAPSTR1, TRAK1, CHMP7, BORCS7, WDR82, CASP10, AMOTL2, SPHK2, RPL18, AKIRIN1, NEK1,
FAM131A, ZNF331, BACH2, OSBPL9, MED20, BYSL, DCTN6, DKK1, H4C12, EVI5L, HOXC4, SLC35A4, APBB3, IQCC, TEX14, RAD51C, TARS1, POLDIP3, PHF20, AHI1, XKR7, FAHD2B, HEMK2, TBC1D9, RNF43,
SPOP, DNAJA3, UQCRB, FKBPL, RASGRP3, TNFRSF19, YWHAZ, RPL27, STMN4, TSSC4, HINT3, ADAMTS6, NDUFB6, SETD3, CCNK, DNAJB2, UBB, HNRNPH1, PARD6A, GTF2B, ACD, KANSL3, ADGRF3, GABARAPL1, FAM107B,
RPRD2, TIMM44, PRR14, DNAJC1, ERI3, AURKAIP1, LDHA, NAT14, SLC2A14, TCAIM, MXI1, SAMD4A, RBM3, IQSEC3, CIAO3, ILF2, LZTFL1, HSPBAP1, TARBP2, RALGDS, FAM219A, BBS7, MECR, IFNGR1, CDKAL1,
AAGAB, ELAVL1, LMBRD1, TTI2, CDK12, ZNF610, RCCD1, SYCP2L, HSD17B7, ADPGK, RSRP1, H4C3, EPHA2, IFI16, BIN3, MAGT1, SRSF10, ZSCAN31, RGS20, H4C11, AJUBA, NTS, SLC49A4, ZC3H10, POU2F1,
AASDH, PRMT2, YEATS4, GATA2, RPS6KL1, MCRS1, PTPRS, TMBIM6, DUSP16, IPO11, RAPGEF5, GHITM, GTF2IRD2, TMEM68, TGS1, SECISBP2, E2F6, AVL9, CLPB, LANCL2, MED27, INO80C, KIF5C, TSG101, RPS27,
DCTN1, STX7, TPT1, CHCHD5, LRRC59, ABHD16A, USP54, TRAF4, SLC3A2, RPL13A, OSER1, STARD3NL, RBBP5, KDM8, GDPD1, ELF3, ZNF391, SPTLC3, DAGLB, C10orf88, TBL1X, SMARCD2, FSCN1, INPP5J, THAP3,
SPATA7, BANP, SARS1, ATP5PO, TRAPPC14, ZBTB4, POLR2A, PPM1B, RUNDC3A, SF3B6, FAM228B, WASHC3, TSC22D2, TUBB2A, CXXC1, C16orf46, ZNF772, PIP5KL1, CBX8, SCLT1, C4orf33, UQCRQ, GDF9, SPRTN, EXOC8,
LONP1, CATSPERD, JADE2, H2BC26, H2AC25, PRMT5, COTL1, STMND1, PPP6R1, WSB1, NAGK, DCUN1D5, KCNN3, INTS9, HMBOX1, TMEM140, HIVEP1, CRTAM, SSBP1, IRGM, VPS4B, PES1, NSRP1, MICALL1, GNL1,
ZFAND2B, THOC3, PPP2R2A, RFFL, SSNA1, DUSP3, ANAPC2, POLR3B, PAGR1, GALNT11, LENG8, KLHL18, KIF9, HACL2, SUPT6H, SDF2, PNRC1, R3HDM2, BMS1, CEP15, SP140L, ATP5MC2, RPS28, NDUFA7, LRIF1,
BUD13, RNF38, POLR2J, CDC14B, COX7B, RANBP3, RELA, OTUD7A, SPI1, HEXIM1, CLASP2, SERTAD4, ARID4A, FBRS, CCDC12, DNAJC14, RBM14-RBM4, RBM14, CBR3, VPS26B, NCAPD3, JADE1, UNK, TBL3, SARNP,
ORMDL2, PPP2R3B, XRCC5, RABIF, STAU1, BDKRB2, CHMP2A, FDXACB1, CFAP68, ANKRD26, GPR137, MED30, FOXJ3, HOXC10, CCDC90B, CDC73, ANXA3, STK40, SELENOI, SKOR2, GALM, POLA2, HTR5A, SMARCA4, DDX27
